Organism: Xenopus laevis
Source: Gene Ontology annotations
Aspect: molecular function
Evidence codes: IEA electronic annotation

Genes annotated directly: enables, IEA (4):
gba1.L, gba2.S, gba3.L, lctl.L

GO term: beta-glucosidase activity
Catalysis of the hydrolysis of terminal, non-reducing beta-D-glucose residues with release of beta-D-glucose.
Identifier: GO:0008422
Synonyms: beta-D-glucosidase activity; beta-glucoside glucohydrolase activity
Parent terms: is a glucosidase activity
Child terms with annotated genes: steryl-beta-glucosidase activity (1)
